# Hyperbilirubinemia type 1

Organism: Homo sapiens
Source: Enrichr library Rare Diseases GeneRIF Gene Lists
Set type: genes associated with a disease
Resource: https://www.ncbi.nlm.nih.gov/gene/about-generif

Genes (14):
ABCB1 ABCB11 ABCB4 ATP8B1 G6PD NT5C3A SLC22A1 SLCO1B1 SLCO1B3 SLCO2A1 SPTA1 UGT1A1 UGT1A6 UGT1A7
